# histone serotonyltransferase activity

Organism: Canis lupus familiaris
Source: Gene Ontology annotations
Aspect: molecular function
Evidence codes: IEA electronic annotation

Catalysis of the reaction: L-glutaminyl-[histone] + serotonin = 5-serotonyl-L-glutamyl-[histone] + NH4+.

Genes annotated directly (1):
- TGM2 (transglutaminase 2): enables, IEA

Identifier: GO:0120295
Parent terms: is a peptide serotonyltransferase activity; is a histone modifying activity
